# alpha-1,6-mannosyltransferase activity

Organism: Candida tropicalis MYA-3404
Source: Gene Ontology annotations
Aspect: molecular function
Evidence codes: IEA electronic annotation

Catalysis of the transfer of a mannose residue to an oligosaccharide, forming an alpha-(1->6) linkage.

Genes annotated directly (1):
- MNN10 (alpha-1,6-mannosyltransferase): enables, IEA

Identifier: GO:0000009
Synonyms: 1,6-alpha-mannosyltransferase activity
Parent terms: is a mannosyltransferase activity
